Set: PMC4641376-12864 2015 2188 MOESM11 ESM.xls-R4 1 SPC Down GSE41762-Devg
Species: Homo sapiens
Database: Enrichr library Rummagene signatures
Study: PMC4641376, GSE41762
Set type: gene sets mined from supplementary tables of open-access papers
Resource: https://rummagene.com/

Labelled down (200):
ABHD12B, ADAMTS5, ADTRP, AHNAK2, AKNA, ANKRD54, APOA4, ARMC12, ASRGL1, ATF5, ATG4A, BAG4, BANP, BCL3, BHMT2, BUD13, C1QTNF1, C1QTNF7, CAVIN3, CD84, CDC26, CDH12, CEP19, CETN3, CFAP92,
CHST2, CMPK1, COBLL1, CPED1, CSF2RA, CSNK1D, DCAF13, DEPTOR, DMPK, DNAJC21, DPH3, DPH3P1, DTYMK, EED, EIF4A3, EIF4EBP1, EREG, ESYT2, ETV3, EWSR1, EYA3, FAM163A, FAM89B, FIGN, FILIP1,
FLT4, FSTL4, FZD7, GAB3, GAST, HAS2, HCN1, HELB, HLA-DRB1, HLA-DRB3, HLA-DRB4, HLA-DRB5, HMG20B, HOXB2, HPD, HPF1, HR, IKZF4, INMT, INPP1, INTS4, ITGB1BP1, JPH1, KBTBD12, KCNE1,
KMT2E, KRTAP9-2, KRTAP9-3, KRTAP9-4, KRTAP9-6, KRTAP9-7, KRTAP9-8, KRTAP9-9, LDLRAD3, LETM2, LGI1, LGR5, LILRA1, LILRA2, LILRA3, LILRA4, LILRA6, LILRB1, LILRB2, LILRB5, LIMD2, LIPT2, LMNB1, LPAR1, LRIG1,
LTF, MAP3K3, MATR3, MEA1, MLXIP, MOB3C, MRPS5, MTFP1, MVB12B, MYH11, NDUFAF1, NDUFS2, NFIC, NR4A3, NRIP3, NUDCD1, NUP58, NXPH2, OR14A2, OR4M1, OR4M2, OR4M2B, OR5M1, OR5M10, OR6K6,
PDZD8, PFDN6, PFKM, PREB, PRL, PTPRE, RAB21, RASL11B, RASSF10, RCSD1, REXO1, RNF149, ROPN1, ROPN1B, RORB, RPRD1B, SAA4, SEC14L2, SEMA3A, SERPINB3, SERPINB4, SETD1B, SHLD1, SIAH3, SLC2A14,
SLC2A3, SLC38A7, SP3, SPINK14, SPOP, SPRYD7, SRGN, ST3GAL1, STAMBPL1, STARD13, STON1, STON1-GTF2A1L, SUFU, SULT1C3, SULT1C4, SYT1, SYTL4, TBC1D10A, TFB1M, TMEM100, TMEM179B, TMEM184A, TNS3, TPD52L2, TPK1,
TRIM43, TRIM43B, TRIM49, TRIM49B, TRIM49C, TRIM49D1, TRIM49D2, TRIM51, TRIM51G, TRIM56, TRIM64, TRIM64B, TRIM64C, TRIM77, TRMT44, TTC19, TTC9C, UBE2G2, VEGFD, VMA12, ZNF143, ZNF286A, ZNF286B, ZNF335, ZNF354B
